Catastrophic antiphospholipid syndrome
Homo sapiens, Enrichr library Rare Diseases AutoRIF Gene Lists

Set type: genes associated with a disease
Resource: https://amp.pharm.mssm.edu/geneshot/

Genes (40):
CD46, AIP, MOS, BCR, C9, TLR4, TNN, KL, STS, ABO, REN, CRP, MSC, CFI, GPI, CAPS, HBD, MAL, SELP, C5, SARAF, TPO, GDA, CCL2, ADAMTS13,
PRKN, KIT, VASP, C3, HP, IAPP, ASL, POLE, CAD, ACR, CD40, PTS, INHA, TNF, MTOR
